Organism: Mus musculus
Source: Rat Genome Database disease ontology annotations
Evidence codes: IAGP association of genotype and phenotype; ISO sequence orthology

Genes annotated directly (1):
- Cylc1 (cylicin, basic protein of sperm head cytoskeleton 1): IAGP from MouseDO; ISO from ClinVar | susceptibility, ISO from OMIM

Disease: X-linked spermatogenic failure 8
A spermatogenic failure characterized by sperm with head and midpiece defects, deformed and detached acrosomes, and markedly reduced progressive motility that has material basis in hemizygous mutation in the CYLC1 gene on chromosome Xq21.1.
Identifier: DOID:0070599
Synonyms: SPGFX8
Parent terms: is a X-linked monogenic disease; is a spermatogenic failure
